# GOMF_MODIFICATION_DEPENDENT_PROTEIN_BINDING

Organism: Homo sapiens
Source: MSigDB 2026.2.Hs, GO molecular function

modification-dependent protein binding

Members (83):
- ZBTB1 (zinc finger and BTB domain containing 1)
- MINDY1 (MINDY lysine 48 deubiquitinase 1)
- PARP10 (poly(ADP-ribose) polymerase family member 10)
- YEATS2 (YEATS domain containing 2)
- XRCC1 (X-ray repair cross complementing 1)
- UIMC1 (ubiquitin interaction motif containing 1)
- MLLT3 (MLLT3 super elongation complex subunit)
- VAV1 (vav guanine nucleotide exchange factor 1)
- BRCC3 (BRCA1/BRCA2-containing complex subunit 3)
- AGL (amylo-alpha-1,6-glucosidase and 4-alpha-glucanotransferase)
- PSMD4 (proteasome 26S subunit ubiquitin receptor, non-ATPase 4)
- ZFAND6 (zinc finger AN1-type containing 6)
- ABRAXAS2 (abraxas 2, BRISC complex subunit)
- DZIP3 (DAZ interacting zinc finger protein 3)
- UFD1 (ubiquitin recognition factor in ER associated degradation 1)
- PLCG2 (phospholipase C gamma 2)
- RAD23B (RAD23 nucleotide excision repair protein B)
- HTATSF1 (HIV-1 Tat specific factor 1)
- UBXN1 (UBX domain protein 1)
- RAD18 (RAD18 E3 ubiquitin protein ligase)
- UBQLN3 (ubiquilin 3)
- ABRAXAS1 (abraxas 1, BRCA1 A complex subunit)
- IKBKE (inhibitor of nuclear factor kappa B kinase subunit epsilon)
- HDAC6 (histone deacetylase 6)
- FAAP20 (FA core complex associated protein 20)
- LYN (LYN proto-oncogene, Src family tyrosine kinase)
- L3MBTL3 (L3MBTL histone methyl-lysine binding protein 3)
- OTUD7B (OTU deubiquitinase 7B)
- CHD1L (chromodomain helicase DNA binding protein 1 like)
- BABAM2 (BRISC and BRCA1 A complex member 2)
- RNF168 (ring finger protein 168)
- YWHAG (tyrosine 3-monooxygenase/tryptophan 5-monooxygenase activation protein gamma)
- TOM1 (target of myb1 membrane trafficking protein)
- TAB2 (TGF-beta activated kinase 1 (MAP3K7) binding protein 2)
- MINDY2 (MINDY lysine 48 deubiquitinase 2)
- APLF (aprataxin and PNKP like factor)
- VCP (valosin containing protein)
- MACROH2A1 (macroH2A.1 histone)
- WDR81 (WD repeat domain 81)
- RNF169 (ring finger protein 169)
- UBQLN2 (ubiquilin 2)
- SQSTM1 (sequestosome 1)
- PARP2 (poly(ADP-ribose) polymerase 2)
- EPS15 (epidermal growth factor receptor pathway substrate 15)
- SGF29 (SAGA complex associated factor 29)
- TAB3 (TGF-beta activated kinase 1 (MAP3K7) binding protein 3)
- BAG6 (BAG cochaperone 6)
- UBQLN4 (ubiquilin 4)
- OS9 (OS9 endoplasmic reticulum lectin)
- PTPN6 (protein tyrosine phosphatase non-receptor type 6)
- SPRTN (SprT-like N-terminal domain)
- UBQLN1 (ubiquilin 1)
- SHARPIN (SHANK associated RH domain interactor)
- TNIP2 (TNFAIP3 interacting protein 2)
- DNAJB2 (DnaJ heat shock protein family (Hsp40) member B2)
- NPLOC4 (NPL4 homolog, ubiquitin recognition factor)
- ANK2 (ankyrin 2)
- ATRIP (ATR interacting protein)
- UBQLNL (ubiquilin like)
- TOPBP1 (DNA topoisomerase II binding protein 1)
- RAD23A (RAD23 nucleotide excision repair protein A)
- UBL7 (ubiquitin like 7)
- EP300 (EP300 lysine acetyltransferase)
- BRD2 (bromodomain containing 2)
- NBN (nibrin)
- IKBKG (inhibitor of nuclear factor kappa B kinase regulatory subunit gamma)
- OPTN (optineurin)
- PELI2 (pellino E3 ubiquitin protein ligase family member 2)
- PHF20L1 (PHD finger protein 20 like 1)
- ZRANB1 (zinc finger RANBP2-type containing 1)
- TNIP3 (TNFAIP3 interacting protein 3)
- UBAC1 (UBA domain containing 1)
- AFG2B (AAA ATPase AFG2B)
- RNF31 (ring finger protein 31)
- AGAP3 (ArfGAP with GTPase domain, ankyrin repeat and PH domain 3)
- SOCS7 (suppressor of cytokine signaling 7)
- SOCS2 (suppressor of cytokine signaling 2)
- ASCC2 (activating signal cointegrator 1 complex subunit 2)
- PRPF8 (pre-mRNA processing factor 8)
- SYT1 (synaptotagmin 1)
- ZRANB3 (zinc finger RANBP2-type containing 3)
- CGAS (cyclic GMP-AMP synthase)
- ZFAND2B (zinc finger AN1-type containing 2B)

Exact source: GO:0140030
